GO term: maturation of SSU-rRNA from tricistronic rRNA transcript (SSU-rRNA, 5.8S rRNA, LSU-rRNA)
Species: Drosophila melanogaster
Database: Gene Ontology annotations
Description: Any process involved in the maturation of a precursor Small SubUnit (SSU) ribosomal RNA (rRNA) molecule into a mature SSU-rRNA molecule from the pre-rRNA molecule originally produced as a tricistronic rRNA transcript that contains the Small Subunit (SSU) rRNA, 5.8S rRNA, and the Large Subunit (LSU) in that order from 5' to 3' along the primary transcript.
Identifier: GO:0000462
Parent terms: is a maturation of SSU-rRNA
Child terms with annotated genes: endonucleolytic cleavage in ITS1 to separate SSU-rRNA from 5.8S rRNA and LSU-rRNA from tricistronic rRNA transcript (SSU-rRNA, 5.8S rRNA, LSU-rRNA) (14); endonucleolytic cleavage to generate mature 3'-end of SSU-rRNA from (SSU-rRNA, 5.8S rRNA, LSU-rRNA) (1); endonucleolytic cleavage to generate mature 5'-end of SSU-rRNA from (SSU-rRNA, 5.8S rRNA, LSU-rRNA) (10); endonucleolytic cleavage in 5'-ETS of tricistronic rRNA transcript (SSU-rRNA, 5.8S rRNA, LSU-rRNA) (13)
Aspect: biological process
Evidence codes: IBA biological aspect of ancestor; IEA electronic annotation; ISS sequence or structural similarity

Genes annotated directly (4):
- CG16753 (uncharacterized protein): involved in, IEA
- CG3071 (uncharacterized protein): involved in, ISS
- CG7246 (uncharacterized protein): involved in, IEA; IBA
- l(3)72Dn (lethal (3) 72Dn): involved in, IEA; IBA

Genes annotated directly: involved in, IBA (19):
Bka, CG2260, RpS13, Tsr1, kz, CG11030, CG7275, CG30349, CG7728, Sas10, CG17652, CG8461, l(2)34Fd, CG3735, CG12325, l(2)k09022, RpS16, CG14543, Aatf

Further genes annotated to more specific terms (18):
Pop1, CG6999, CG4554, Rtc1, CG40813, CG32409, CG1671, CG32708, CG10993, RpS21, CG32706, wcd, CG11123, U3-55K, CG2875, CG41562, CG5645, Rrp5
